# spermatogenic failure 79

Organism: Caenorhabditis elegans
Source: Alliance of Genome Resources disease annotations
Evidence codes: IEA electronic annotation

A spermatogenic failure characterized by an abnormal acrosome reaction and impaired membrane potential after capacitation that has material basis in homozygous mutation in the KCNU1 gene on chromosome 8p11.23.

Associated genes (1):
- slo-1 (BK channel;Calcium-activated potassium channel slo-1): implicated via orthology, IEA based on KCNU1 (Hsa)

Identifier: DOID:0070578
Synonyms: SPGF79
Parent terms: is a autosomal recessive disease; is a spermatogenic failure
